Organism: Danio rerio
Source: ZFIN single-gene phenotypes, by affected structure or process
Aspect: biological process

Genes whose perturbation gives this phenotype (1):
- ruvbl2 (RuvB-like AAA ATPase 2): (decreased occurrence) ruvbl2<hi2394Tg/hi2394Tg> ZDB-PUB-130726-12

Phenotype: inner dynein arm assembly
The aggregation, arrangement and bonding together of a set of components to form an axonemal dynein inner arm, an inner arm structure present on the outer doublet microtubules of ciliary and flagellar axonemes.
Identifier: GO:0036159
Synonyms: IDA assembly
Parent terms: is a axonemal dynein complex assembly
